# GOBP_ACTIVATION_OF_PROTEIN_KINASE_ACTIVITY

Organism: Mus musculus
Source: MSigDB 2026.2.Mm, GO biological process

activation of protein kinase activity

Members (60):
Adcy8, Adnp, Agtr1a, Angpt1, Cab39, Calca, Camkk1, Camkk2, Capzb, Card10, Ccdc88a, Chrna3, Chrna7, Cops8, Cxcr2, Dlg1, Drd2, Ect2, Fgf1, Gas6, Ghr, Hnf1a, Igf1, Il3, Itgb1bp1,
Jak2, Kif14, Lep, Mt3, Notch2, Nrg1, Pdgfc, Pibf1, Ppia, Ppp2r3c, Prkcz, Prl3d1, Prlr, Ptk2b, Ripk1, Ripk3, Sesn2, Sez6, Sez6l, Sez6l2, Slc11a1, Slc1a1, Stk11, Strada, Stradb,
Tcl1, Tlr1, Tlr4, Tm9sf5, Tom1l1, Tpx2, Traf6, Ucn, Wnk4, Zfp91

Exact source: GO:0032147
